Organism: Homo sapiens
Source: miEAA, NPInter mature

microRNAs (5):
hsa-miR-211-3p, hsa-miR-429, hsa-miR-204-3p, hsa-miR-200c-3p, hsa-miR-200b-5p

microRNA set: NONHSAG043628
